# caspase binding (GO:0089720)

Organism: Mus musculus
Source: miEAA, GO Annotations indirect mature

microRNAs (43):
- mmu-miR-665-3p
- mmu-miR-155-5p
- mmu-miR-150-5p
- mmu-miR-3079-5p
- mmu-miR-181c-5p
- mmu-miR-712-5p
- mmu-miR-181d-5p
- mmu-miR-181b-5p
- mmu-miR-3473d
- mmu-miR-706
- mmu-miR-26a-5p
- mmu-miR-674-5p
- mmu-miR-709
- mmu-miR-694
- mmu-miR-1192
- mmu-miR-1199-5p
- mmu-miR-5135
- mmu-miR-181a-5p
- mmu-miR-134-5p
- mmu-miR-3072-3p
- mmu-miR-343
- mmu-miR-384-3p
- mmu-miR-876-5p
- mmu-miR-30e-5p
- mmu-miR-543-3p
- mmu-miR-7b-5p
- mmu-miR-466h-3p
- mmu-miR-3089-5p
- mmu-miR-191-5p
- mmu-miR-23a-3p
- mmu-miR-124-3p
- mmu-miR-3082-5p
- mmu-miR-339-5p
- mmu-miR-10a-5p
- mmu-miR-495-3p
- mmu-miR-298-5p
- mmu-miR-23b-3p
- mmu-miR-804
- mmu-miR-324-3p
- mmu-miR-10b-5p
- mmu-miR-3075-5p
- mmu-miR-1195
- mmu-miR-5101
